Disease: episodic ataxia type 9
Species: Xenopus tropicalis
Database: Alliance of Genome Resources disease annotations
Description: An episodic ataxia that is characterized by onset of ataxic episodes in the first years of life that has material basis in heterozygous mutation in the SCN2A gene on chromosome 2q23.
Identifier: DOID:0060965
Synonyms: EA9
Parent terms: is a autosomal dominant disease; is a episodic ataxia
Evidence codes: IEA electronic annotation

Associated genes (1):
- scn1a (sodium channel, voltage gated, type I alpha subunit): implicated via orthology, IEA based on SCN2A (Hsa)
